MGI Mammalian Phenotype 2017
Organism: Mus musculus
Source: Enrichr
Each entry lists genes associated with a phenotype.

Gprc6a, Cpap, Gnrhr, Zfp106, Slc22a21 (MP:0009199 abnormal external male genitalia morphology)
Gprc6a, Lhx3, Mei4, Gnrhr (MP:0009205 abnormal internal male genitalia morphology)
Eaf2, Nbn, Nkx3-1, Ldah, Msmb, Acp3 (MP:0009219 increased prostate intraepithelial neoplasia incidence)
Mlh1, Cop1, Msh6, Fbxo4, Msh2 (MP:0009222 increased uterus tumor incidence)
Ncoa2, Rxrb, Fshr, Ccdc42, Fhl5, Gopc, Tnp2, Aurkc (MP:0009231 detached acrosome)
Oca2, Meig1, Ing2, Ido1 (MP:0009233 enlarged sperm head)
Adgrg2, Neurl1a, Gnrhr, Cd59a, Spata6, Ube2j1 (MP:0009234 absent sperm head)
Atat1, Krt19, Cadm1, Rabl2, Mns1, Ing2, Pms2 (MP:0009239 short sperm flagellum)
Fen1, Rasa3, Ifng, Asah1, Gata1 (MP:0009246 pale spleen)
Fshr, Bmyc, Lgr4 (MP:0009248 small caput epididymis)
Ccn2, Ihh, Fgfrl1, Kdm6b, Bmpr1b, Fgfr2 (MP:0009250 abnormal appendicular skeleton morphology)
Cdh5, Cav1, Fshr, Esr1 (MP:0009251 enlarged endometrial glands)
Cpe, a, Alms1, INS (MP:0009255 degranulated pancreatic beta cells)
Adgrg2, Lrat, E2f5, Nr0b1, Esr1 (MP:0009257 dilated seminiferous tubules)
Casp9, Map2k6, Trp53 (MP:0009258 abnormal thymocyte apoptosis)
Cadps2, Lrp2, Uggt1, Mid1, Pds5a (MP:0009267 abnormal cerebellum fissure morphology)
Bmp4, Lmx1b, Col4a2 (MP:0009274 buphthalmos)
Proc, Lum, Rasa3, Pros1, Scg5 (MP:0009275 bruising)
Smarcb1, Cdkn2a, Msh2, Ndrg2, Bub1, Trp53 (MP:0009277 increased brain tumor incidence)
Agtpbp1, Spag9, Pla2g3 (MP:0009280 reduced activated sperm motility)
Ppp3r2, Ppp3cc, Atp1a4 (MP:0009282 reduced hyperactivated sperm motility)
Ntrk2, Ghr, THUMPD3-AS1, Ceacam1, Il1r1, Mc4r, Terf2ip (MP:0009286 increased abdominal fat pad weight)
Prlr, Kcnj11, Dusp1, Trpv1, Nr2c2, Cdkal1, Klf3, Ppard (MP:0009287 decreased abdominal fat pad weight)
Ghr, Brd2, Hdc, Gnas, Pparg (MP:0009294 increased interscapular fat pad weight)
Gdf15, Il1r1, Csf2, Lepr (MP:0009298 increased mesenteric fat pad weight)
Npy6r, Bub1b, Phf2, Rln3, Cidec, Prcp, Sik3, Bscl2 (MP:0009299 decreased mesenteric fat pad weight)
Cdkn1b, Tbc1d4, Adrb3, Esr1 (MP:0009300 increased parametrial fat pad weight)
Pomc, Socs2, Esr1, Cyp19a1 (MP:0009302 increased renal fat pad weight)
Sh3pxd2b, Ccny, G0s2, Tnks, Sik3, Bscl2 (MP:0009303 decreased renal fat pad weight)
Pole, Apc, Smurf2 (MP:0009309 increased small intestine adenocarcinoma incidence)
Tgfb1, Apc, Ltbp4 (MP:0009310 increased large intestine adenocarcinoma incidence)
Tgfb1, Pole, Lig4 (MP:0009314 increased colon adenocarcinoma incidence)
Mir146, Bcl2, Trp53 (MP:0009317 increased follicular lymphoma incidence)
Polb, Wt1, Tlx1, Slc40a1, Braf, Ets1, Nfe2l2, Nfkb2 (MP:0009322 increased splenocyte apoptosis)
Twsg1, Wt1, Tlx1, Slc40a1 (MP:0009323 abnormal spleen development)
Ephb6, Csf1, Trpv6, Brwd1, Best1, Qki (MP:0009325 necrospermia)
Adcyap1, Gnal, Oxtr (MP:0009326 absent maternal crouching)
Kif3a, Fhod3, Gata4, Ptprj, Foxo1, Tbx3 (MP:0009328 delayed heart looping)
Ncoa3, Klf13, Steap3, Mtor, Trp53 (MP:0009341 decreased splenocyte apoptosis)
Vti1b, Nr1h4, Sik3, Bicc1 (MP:0009342 enlarged gallbladder)
